Relations of Homo sapiens ADAM9 in curated interaction databases, through Pathway Commons

ADAM9 interacts with A1BG (BIND) [PMID 15280379]; ABL1 (BIND) [PMID 15280379]; ADAM32 (IntAct/BioGRID) [PMID 28514442, 33961781]; ADGRG5 (BioGRID) [PMID 33961781]; APP (IntAct) [PMID 32814053]; ATG9A (BioGRID) [PMID 34369648]; BTNL2 (BioGRID) [PMID 33961781]; C1QTNF2 (BioGRID) [PMID 33961781]; CANX (IntAct/BioGRID) [PMID 29568061, 35271311]; CBLN4 (BioGRID) [PMID 33961781]; CD160 (BioGRID) [PMID 33961781]; CD1B (IntAct/BioGRID) [PMID 26186194, 28514442, 33961781]; CD81 (IntAct) [PMID 32900848]; CDC42 (BioGRID) [PMID 31871319]; CDH1 (BioGRID) [PMID 16336960]; CEACAM8 (BioGRID) [PMID 33961781]; CFC1 (BioGRID) [PMID 33961781]; CFTR (IntAct) [PMID 36012204]; CLEC12B (BioGRID) [PMID 33961781]; CLPSL1 (BioGRID) [PMID 26186194]; CRIPTO (BioGRID) [PMID 33961781]; CRK (BIND) [PMID 15280379]; CRP (BioGRID) [PMID 33961781]; CRY1 (IntAct) [PMID 23133559]; CST11 (BioGRID) [PMID 33961781].
ADAM9 interacts with CST9L (BioGRID) [PMID 33961781]; CUL3 (BioGRID) [PMID 35563538]; DDOST (BioGRID) [PMID 35271311]; DHFR2 (BioGRID) [PMID 33961781]; DLK2 (BioGRID) [PMID 33961781]; DYRK1A (IntAct) [PMID 35914814]; EDDM3B (BioGRID) [PMID 33961781]; ELSPBP1 (BioGRID) [PMID 33961781]; EPPIN (BioGRID) [PMID 33961781]; EPPIN-WFDC6 (BioGRID) [PMID 33961781]; FBXO2 (BioGRID) [PMID 33961781]; FHOD1 (BIND) [PMID 15280379]; FIBIN (BioGRID) [PMID 33961781]; GGH (BioGRID) [PMID 33961781]; GPHA2 (IntAct/BioGRID) [PMID 26186194, 28514442, 33961781]; HLA-DRA (BioGRID) [PMID 33961781]; HLA-DRB1 (BioGRID) [PMID 33961781]; HRAS (IntAct/BioGRID) [PMID 30194290]; HTR2C (BioGRID) [PMID 33961781]; IGFL3 (BioGRID) [PMID 33961781]; INS (BioGRID) [PMID 33961781]; INSL5 (IntAct/BioGRID) [PMID 28514442, 33961781]; ITGA3 (HPRD) [PMID 15361064]; ITGA6 (HPRD) [PMID 15361064]; ITGA9 (HPRD) [PMID 11882657].
ADAM9 interacts with ITGAV (BioGRID/HPRD) [PMID 11162558, 15361064, 16373656]; ITGB1 (HPRD) [PMID 11882657]; ITGB5 (BioGRID/HPRD) [PMID 11162558, 16373656]; KCNJ2 (IntAct) [PMID 32541000]; KIF2C (IntAct/BioGRID) [PMID 26496610]; KLK15 (BioGRID) [PMID 33961781]; KLRC1 (BioGRID) [PMID 33961781]; KRAS (IntAct/BioGRID) [PMID 30194290, 30639242, 34079125]; LDLRAD1 (BioGRID) [PMID 33961781]; LMBR1L (BioGRID) [PMID 31073040]; LY6H (BioGRID) [PMID 33961781]; LY86 (BioGRID) [PMID 33961781]; LYN (IntAct) [PMID 25825872]; LYPD1 (BioGRID) [PMID 33961781]; LYPD2 (BioGRID) [PMID 33961781]; LYZL1 (IntAct/BioGRID) [PMID 28514442, 33961781]; LYZL2 (IntAct/BioGRID) [PMID 28514442, 33961781]; MAD2L2 (BIND/IntAct/BioGRID/HPRD) [PMID 10527948, 10531379, 20088965]; NCF1 (IntAct) [PMID 25825872]; NCR3 (BioGRID) [PMID 33961781]; NHLRC2 (BioGRID) [PMID 30397336]; NRAS (IntAct/BioGRID) [PMID 30194290]; NUDC (BioGRID) [PMID 26344197]; OCLN (BioGRID) [PMID 33961781]; PACSIN3 (IntAct) [PMID 10531379].
ADAM9 interacts with PATE1 (BioGRID) [PMID 33961781]; PDGFRA (BioGRID) [PMID 33961781]; PRG2 (BioGRID) [PMID 33961781]; PRKCD (BioGRID/HPRD) [PMID 9857183]; PSCA (BioGRID) [PMID 33961781]; PTPRK (IntAct/BioGRID) [PMID 26186194, 28514442, 33961781]; RAB11A (BioGRID) [PMID 37232246]; RAB25 (BioGRID) [PMID 37232246]; RAC1 (BioGRID) [PMID 31871319]; RAC3 (BioGRID) [PMID 31871319]; RHOB (BioGRID) [PMID 31871319]; RHOG (BioGRID) [PMID 31871319]; RHOJ (BioGRID) [PMID 31871319]; RHOQ (BioGRID) [PMID 31871319]; RNF2 (BioGRID) [PMID 24457600]; RNF4 (BioGRID) [PMID 29180619]; SCGB1D4 (IntAct/BioGRID) [PMID 28514442, 33961781]; SDF2L1 (BioGRID) [PMID 33961781]; SFTPC (BioGRID) [PMID 33961781]; SGCA (BioGRID) [PMID 33961781]; SH3D19 (BIND/HPRD) [PMID 15280379]; SH3GL2 (IntAct/BioGRID) [PMID 10531379]; SH3GLB1 (HPRD) [PMID 10531379]; SIRPD (BioGRID) [PMID 33961781]; SLAMF1 (IntAct/BioGRID) [PMID 28514442].
ADAM9 interacts with SNX18 (IntAct) [PMID 25825872]; SNX33 (IntAct) [PMID 25825872]; SNX9 (IntAct/BioGRID/HPRD) [PMID 10531379, 25825872]; SORBS2 (IntAct) [PMID 25825872]; SPX (BioGRID) [PMID 33961781]; ST14 (BioGRID) [PMID 33961781]; TEC (IntAct) [PMID 25825872]; TGOLN2 (BioGRID) [PMID 35696571]; TM2D3 (BioGRID) [PMID 33961781]; TMEM106A (BioGRID) [PMID 33961781]; TMEM25 (IntAct/BioGRID) [PMID 26186194, 28514442, 33961781]; TMEM59 (BioGRID) [PMID 33961781]; TMPRSS13 (BioGRID) [PMID 33961781]; TMPRSS4 (BioGRID) [PMID 34709727]; TMX1 (BioGRID) [PMID 33961781]; TNF (HPRD) [PMID 9920899]; TOLLIP (BioGRID) [PMID 33545068]; TP53 (BioGRID) [PMID 32807901]; TRIM67 (BioGRID) [PMID 36215168]; TSPAN18 (BioGRID) [PMID 33961781]; VEGFD (IntAct/BioGRID) [PMID 26186194, 28514442, 33961781]; VIRMA (BioGRID) [PMID 29507755]; WWP1 (BioGRID) [PMID 31340145].
ADAM9 is in a complex with ITGA9 (CORUM) [PMID 11882657]; ITGAV (CORUM) [PMID 11162558]; ITGB1 (CORUM) [PMID 11882657]; ITGB5 (CORUM) [PMID 11162558].